# opsonin binding

Organism: Mus musculus
Source: miEAA, miRPathDB GO Molecular function mature

microRNAs (1):
- mmu-miR-133b-3p
